chr8 27701673 27701759
Homo sapiens, miEAA, miRBase Cluster precursor

microRNAs (2):
hsa-mir-3622a hsa-mir-3622b
